Gene set: PMC5004045-SCI2016-9378081.nxml--62 Common Elements In AD Up And ALP Down
Species: Homo sapiens
Database: Enrichr library Rummagene signatures
Study: PMC5004045
Set type: gene sets mined from supplementary tables of open-access papers
Resource: https://rummagene.com/

Labelled up (77):
ACACB, ANKDD1A, APOBEC3B, APOBEC3D, APOBEC3F, APOBEC3G, APOBEC3H, ASS1, BBS1, BCL2L1, BMP4, CA5B, CCDC68, CDK4, CDKN3, CDO1, CHST2, CLDN23, CXCL1, CXCL2, CXCL3, CYFIP2, CYP27A1, DMBT1, DUSP23,
EPAS1, FADS1, FAM162A, FKBP5, FMO3, FMOD, GK5, GPC6, HEXD, HIF1A, HLA-DMA, IDO1, IFI44L, IL1R2, IL6, IMPA2, ITGA10, ITGA7, JAM2, KCNIP3, LDLRAD3, LEPR, LIFR, LRRC23, LSR,
MESP1, MMD, MT1X, MT2A, NFIA, NT5M, PAQR5, PDE1B, PDE7B, PISD, PLTP, PNMA2, PTGFR, RDH5, RETREG1, SARM1, SCD, SERPING1, SPAG4, SULF2, TCTN1, TFPI, TIMP4, TMEM100, TSPAN31,
TTC39B, ZNF25
